positive regulation of hormone biosynthetic process
Homo sapiens, Harmonizome dataset GO Biological Process Annotations

Any process that activates or increases the frequency, rate or extent of the chemical reactions and pathways resulting in the formation of hormones. (Gene Ontology, GO_0046886)

Link: http://amigo.geneontology.org/amigo/term/GO:0046886
Set type: biological process
Association: gene-biological process associations from curated gene annotations
Measurement: association by literature curation

Genes (9):
ARNT, BMP6, CYP17A1, HIF1A, IGF1R, IGF2, KDM1A, POR, WNT4
